HOXB8 (homeobox B8)
Homo sapiens, ChEA3 tissue library, fibroblast

Content: genes co-expressed with the factor in samples of this tissue

Co-expressed genes (300):
HOXC6, HOXC8, EN1, SP9, HOXB3, HOXC4, HOXC5, HOXB6, TBX1, HOXB4, HOXB9, FOXD1, GDI1, RP11-805F19.4, HOXB2, HOXD4, VIM, HTRA1, MGAT4B, AC009336.19, TMUB1, MARCO, STEAP3, PPDPF, TGFB1,
NRN1, PIK3R2, NSMF, MAZ, USF2, NKX2-6, IRX1, RP11-834C11.12, CTSZ, GRINA, CLPTM1, LRP3, HSPB6, WIZ, AP1S1, MAPK3, CTDNEP1, SMPD1, CPTP, UBA1, DPP7, FKBP8, KLF16, ERF, AKT1S1,
RIN3, RAB5C, CDK16, BTBD2, ERGIC1, SCAF1, HOXB7, TMEM250, COL6A2, HSF1, CYB5R3, ZNF503, GNB2, ARHGDIA, FBRS, ADD1, VAT1, ZNF358, AGPAT1, PLOD3, TRIR, SDF4, ISLR, ARL8A, BAX,
TMEM240, PWWP2B, PCDHGC3, HOXD3, GNA11, STUB1, PLBD2, ZNF777, TSC22D4, IRF2BP1, COL6A1, ZBTB45, MAP7D1, RALGDS, TSPAN17, GNB1, CCDC106, SMIM45, SELENON, RAB1B, EFNB1, TP53I13, FAM219A, HOXC10, DLST,
KDELR1, RTN4RL1, TPRG1L, UBALD1, TIMP2, RP11-1081K18.1, PRKACA, EMD, DIRAS1, CIZ1, PITPNM2, SGTA, CD68, HSD3B7, LRFN4, PPP2R5B, ZNF653, GSK3A, ZNF703, RFLNA, TMBIM1, TNFSF12, PYGO2, EVI5L, RNH1,
TAFA5, RAB35, CHTF8, CD99L2, DNAJB2, NELFB, ZBTB22, RTL5, NFKBIL1, NFIX, ANXA6, LYNX1, PRXL2B, VPS26B, ZBTB4, TMEM115, SF3A2, TESK1, FAM180A, TOM1, FAM3A, NR1D1, FGFRL1, SHISAL1, GNAS,
RNF40, ARF5, RPS4X, RCN3, DYRK1B, ABR, KCTD17, DVL1, NAPA, LRP10, CALM3, MAP2K2, TAB1, AP2A2, MCRIP1, APH1A, C11orf68, RPS2, CRTC2, DRAP1, STX5, PRR7, UBXN6, CDC34, PEA15,
ESRRA, LRRC15, CRAT, ENTREP3, RIPOR1, AK5, TENM2, TLE5, CERS1, ADAMTSL1, BBC3, LOXL1, FURIN, NCS1, ATF4, PPP1R14B, TBC1D10B, GREM2, TFE3, SLC2A4RG, GIT1, SENP3, PRR14, STARD3, NBL1,
CLSTN1, RABL6, TBKBP1, PRCC, EIF4H, CHPF, HOXD8, ARL6IP4, GPR137, SCYL1, LTBP2, LMF2, NUCB1, APBB1, CD81, SMAP2, RXRB, F8A3, NPDC1, NT5E, MXRA7, GPX1, CIC, EMP1, PPP1R18,
GAS2L1, ADAM15, ZNF865, WDTC1, CLTA, RP5-877J2.1, SKI, COX5BP1, TRAF7, PLPPR2, PPP1R9B, SLC22A17, PLPP7, RNF208, SGCD, PTPRN, GALNT15, ZNF524, AP2A1, ZDHHC8, NLGN2, CDIPT, CTSD, MLLT1, ZBTB7B,
PGAP6, MARK4, IRAK1, CEP170B, FLYWCH1, PES1, NOMO1, MAN1B1, MIB2, OTUD5, METRNL, TMEM259, INTS15, HAPLN2, MYPOP, INF2, RNF167, TRIP6, SBF1, PPP2CB, GIPC1, MED24, TRIM3, TUBB3, GPC1,
CERCAM, MMP2, MAPKAPK2, DOK1, PIP5K1C, JCAD, FSCN1, HSPB1, GNAI2, URAD, TENM3, ATP6V0C, FUCA1P1, PTPA, GAS6, ABCA2, PEX6, RPL41P2, RXRA, PKN1, THRA, GLI4, GET3, REXO1, ELK1
